# regulation of proteasomal protein catabolic process

Organism: Caenorhabditis elegans
Source: Gene Ontology annotations
Aspect: biological process
Evidence codes: IBA biological aspect of ancestor

Any process that modulates the rate, frequency, or extent of the chemical reactions and pathways resulting in the breakdown of a protein or peptide by hydrolysis of its peptide bonds that is mediated by the proteasome.

Genes annotated directly (2):
- lin-23 (F-box domain-containing protein;F-box/WD repeat-containing protein lin-23): involved in, IBA
- psme-3 (Proteasome activator PA28 C-terminal domain-containing protein;Proteasome activator complex subunit 3): involved in, IBA

Further genes annotated to more specific terms (36):
- acs-19 (Acetyl-coenzyme A synthetase)
- atx-3 (Ataxin-3 homolog)
- bed-2 (BED-type domain-containing protein)
- C28A5.6 (Protein kinase domain-containing protein)
- C44H4.6 (Protein kinase domain-containing protein)
- cdc-48.1 (Transitional endoplasmic reticulum ATPase homolog 1)
- cdc-7 (non-specific serine/threonine protein kinase)
- cdk-1 (Cyclin-dependent kinase 1)
- cni-1 (Protein cornichon homolog 1)
- daf-16 (Forkhead box protein O)
- daf-2 (Insulin-like receptor subunit beta;Protein kinase domain-containing protein;receptor protein-tyrosine kinase)
- eor-1 (C2H2-type domain-containing protein;Zinc finger protein)
- F46H5.2 (Protein kinase domain-containing protein)
- F59E12.6 (ubiquitinyl hydrolase 1)
- fzr-1 (Fizzy-related protein homolog)
- fzy-1 (WD repeat-containing protein fzy-1)
- gsk-3 (Glycogen synthase kinase-3)
- gskl-1 (Protein kinase domain-containing protein;Putative serine/threonine-protein kinase gskl-1)
- hecd-1 (E3 ubiquitin-protein ligase;E3 ubiquitin-protein ligase hecd-1)
- K09C6.2 (Protein kinase domain-containing protein)
- K09C6.7 (Protein kinase domain-containing protein)
- K09C6.8 (Protein kinase domain-containing protein)
- kin-19 (Casein kinase I isoform alpha)
- kin-20 (Casein kinase I isoform delta)
- let-23 (Receptor tyrosine-protein kinase let-23;receptor protein-tyrosine kinase)
- mbk-2 (Dual specificity tyrosine-phosphorylation-regulated kinase mbk-2)
- mpk-1 (Mitogen-activated protein kinase mpk-1)
- nipi-3 (Protein nipi-3)
- pry-1 (Axin-like protein pry-1)
- ubh-4 (Ubiquitin carboxyl-terminal hydrolase ubh-4)
- ubxn-1 (UBX domain-containing protein 1)
- ufd-2 (Ubiquitin conjugation factor E4 ufd-2)
- usp-14 (Ubiquitin carboxyl-terminal hydrolase 14)
- Y59C2A.2 (Membralin;TMV resistance protein N-like)
- ZC13.1 (RING-type domain-containing protein)
- zyg-11 (Early embryogenesis protein zyg-11)

Identifier: GO:0061136
Parent terms: is a regulation of protein catabolic process
Regulates: regulates proteasomal protein catabolic process
Child terms with annotated genes: regulation of proteasomal ubiquitin-dependent protein catabolic process (30); negative regulation of proteasomal protein catabolic process (5); positive regulation of proteasomal protein catabolic process (31); regulation of ERAD pathway (6)
